Organism: Dictyostelium discoideum
Source: Gene Ontology annotations
Aspect: biological process
Evidence codes: IBA biological aspect of ancestor

Genes annotated directly (3):
- arfrp1 (ADP-ribosylation factor-like protein): involved in, IBA
- DDB_G0269368 (hypothetical protein): involved in, IBA
- nsfA (N-ethylmaleimide-sensitive fusion protein): involved in, IBA

GO term: Golgi to plasma membrane protein transport
The directed movement of proteins from the Golgi to the plasma membrane in transport vesicles that move from the trans-Golgi network to the plasma membrane. Golgi to plasma membrane transport precedes exocytosis.
Identifier: GO:0043001
Parent terms: is a Golgi to plasma membrane transport; is a protein transport; is a establishment of protein localization to plasma membrane; is a protein localization to plasma membrane
